Organism: Homo sapiens
Source: Enrichr library Rare Diseases AutoRIF Gene Lists
Set type: genes associated with a disease
Resource: https://amp.pharm.mssm.edu/geneshot/

Genes (64):
- AFP (alpha fetoprotein)
- APC (APC regulator of Wnt signaling pathway)
- ASL (argininosuccinate lyase)
- ATM (ATM serine/threonine kinase)
- BAD (BCL2 associated agonist of cell death)
- BOLL (boule RNA binding protein)
- BRAF (B-Raf proto-oncogene, serine/threonine kinase)
- BRCA1 (BRCA1 DNA repair associated)
- BRCA2 (BRCA2 DNA repair associated)
- CD44 (CD44 molecule (IN blood group))
- CD99 (CD99 molecule (Xg blood group))
- CDH1 (cadherin 1)
- CDX2 (caudal type homeobox 2)
- CEACAM5 (CEA cell adhesion molecule 5)
- CLDN1 (claudin 1)
- CLDN4 (claudin 4)
- CLDN5 (claudin 5)
- CLDN7 (claudin 7)
- CTNNB1 (catenin beta 1)
- CYP19A1 (cytochrome P450 family 19 subfamily A member 1)
- FAP (fibroblast activation protein alpha)
- FAS (Fas cell surface death receptor)
- FGFR2 (fibroblast growth factor receptor 2)
- FHIT (fragile histidine triad diadenosine triphosphatase)
- GAN (gigaxonin)
- GDA (guanine deaminase)
- HNF1A (HNF1 homeobox A)
- HNF1B (HNF1 homeobox B)
- HP (haptoglobin)
- HTRA1 (HtrA serine peptidase 1)
- HTRA2 (HtrA serine peptidase 2)
- HTRA3 (HtrA serine peptidase 3)
- ITCH (itchy E3 ubiquitin protein ligase)
- KIN (Kin17 DNA and RNA binding protein)
- KMT2D (lysine methyltransferase 2D)
- KRAS (KRas proto-oncogene, GTPase)
- KRT20 (keratin 20)
- KRT7 (keratin 7)
- MAK (male germ cell associated kinase)
- MAL (mal, T cell differentiation protein (MAL blood group))
- MARS1 (methionyl-tRNA synthetase 1)
- MCC (MCC regulator of Wnt signaling pathway)
- MGP (matrix Gla protein)
- MKI67 (marker of proliferation Ki-67)
- MLANA (melan-A)
- MOS (MOS proto-oncogene, serine/threonine kinase)
- NAPSA (napsin A aspartic peptidase)
- NTRK1 (neurotrophic receptor tyrosine kinase 1)
- PALM (paralemmin)
- PARP1 (poly(ADP-ribose) polymerase 1)
- PDCD1 (programmed cell death 1)
- POLE (DNA polymerase epsilon, catalytic subunit)
- POR (cytochrome p450 oxidoreductase)
- REN (renin)
- SATB2 (SATB homeobox 2)
- SMAD4 (SMAD family member 4)
- SOX2 (SRY-box transcription factor 2)
- SRL (sarcalumenin)
- TGFBR2 (transforming growth factor beta receptor 2)
- TKT (transketolase)
- TLR2 (toll like receptor 2)
- TLR4 (toll like receptor 4)
- TP53 (tumor protein p53)
- VDR (vitamin D receptor)

Set: Krukenberg carcinoma
